positive regulation of DNA biosynthetic process (GO:2000573)
Homo sapiens, miEAA, GO Annotations indirect mature

microRNAs (239):
hsa-miR-6074 hsa-miR-26b-3p hsa-miR-32-5p hsa-miR-4533 hsa-miR-26a-5p hsa-miR-1976 hsa-miR-30b-5p hsa-miR-1276 hsa-miR-4775 hsa-miR-5697 hsa-let-7d-5p hsa-miR-378b hsa-miR-205-3p hsa-miR-152-5p hsa-miR-422a hsa-miR-34c-5p hsa-miR-646 hsa-let-7g-5p hsa-miR-1468-3p hsa-miR-140-5p hsa-miR-4254 hsa-miR-367-3p hsa-miR-6872-3p hsa-miR-582-5p hsa-miR-4418
hsa-miR-363-5p hsa-miR-3689d hsa-miR-7157-5p hsa-miR-26b-5p hsa-miR-424-5p hsa-miR-6504-3p hsa-miR-184 hsa-miR-3118 hsa-miR-4643 hsa-miR-4747-5p hsa-miR-215-5p hsa-miR-5196-5p hsa-miR-6730-5p hsa-miR-1206 hsa-miR-3151-5p hsa-miR-17-5p hsa-miR-590-3p hsa-let-7b-5p hsa-miR-7111-5p hsa-miR-4640-5p hsa-miR-4659b-3p hsa-miR-107 hsa-miR-3529-3p hsa-miR-24-3p hsa-miR-6799-5p
hsa-miR-3129-5p hsa-miR-186-5p hsa-miR-3156-5p hsa-miR-4789-3p hsa-miR-1284 hsa-miR-25-3p hsa-miR-6739-5p hsa-miR-4726-5p hsa-miR-181c-3p hsa-miR-3149 hsa-miR-222-5p hsa-miR-378e hsa-miR-600 hsa-miR-6758-5p hsa-miR-625-5p hsa-miR-34a-5p hsa-miR-5681a hsa-miR-93-5p hsa-miR-6832-5p hsa-miR-3125 hsa-miR-144-3p hsa-miR-5000-3p hsa-miR-607 hsa-miR-6836-5p hsa-miR-378a-3p
hsa-miR-6733-5p hsa-miR-892c-5p hsa-miR-6856-5p hsa-miR-761 hsa-miR-4458 hsa-let-7e-5p hsa-miR-376b-3p hsa-miR-936 hsa-miR-197-3p hsa-miR-4500 hsa-miR-92b-3p hsa-miR-526b-3p hsa-miR-6798-5p hsa-miR-363-3p hsa-let-7f-5p hsa-miR-6825-5p hsa-miR-6088 hsa-miR-491-5p hsa-miR-455-5p hsa-miR-4670-3p hsa-miR-20b-5p hsa-miR-4451 hsa-miR-302a-5p hsa-miR-509-5p hsa-miR-4524a-5p
hsa-miR-5003-3p hsa-miR-199a-3p hsa-miR-519b-3p hsa-miR-4659a-3p hsa-miR-8055 hsa-miR-3654 hsa-miR-759 hsa-miR-548p hsa-miR-3913-5p hsa-miR-15b-5p hsa-miR-627-3p hsa-miR-519a-3p hsa-miR-4770 hsa-miR-200a-3p hsa-miR-6838-5p hsa-miR-5688 hsa-miR-224-5p hsa-miR-3153 hsa-miR-3122 hsa-miR-6831-5p hsa-miR-562 hsa-miR-4668-5p hsa-miR-152-3p hsa-miR-155-5p hsa-miR-3688-3p
hsa-miR-376a-3p hsa-miR-5589-3p hsa-miR-506-5p hsa-miR-4438 hsa-miR-6794-5p hsa-miR-196a-3p hsa-miR-378c hsa-miR-378f hsa-miR-451b hsa-let-7a-5p hsa-miR-15a-5p hsa-miR-708-3p hsa-miR-6880-5p hsa-miR-3927-3p hsa-miR-6501-5p hsa-miR-4447 hsa-miR-335-5p hsa-miR-7109-3p hsa-miR-6132 hsa-miR-1227-3p hsa-miR-6745 hsa-miR-4729 hsa-miR-545-3p hsa-miR-4310 hsa-miR-7-2-3p
hsa-miR-6870-5p hsa-miR-3202 hsa-miR-495-3p hsa-miR-134-5p hsa-miR-509-3-5p hsa-miR-3179 hsa-miR-3691-3p hsa-miR-101-3p hsa-miR-5698 hsa-miR-6807-5p hsa-miR-3671 hsa-miR-519d-3p hsa-miR-195-3p hsa-miR-1909-3p hsa-miR-378d hsa-miR-3121-5p hsa-miR-6079 hsa-miR-29b-3p hsa-miR-466 hsa-miR-3148 hsa-miR-2278 hsa-miR-378i hsa-miR-7-1-3p hsa-miR-6895-5p hsa-miR-7847-3p
hsa-miR-199b-3p hsa-miR-875-3p hsa-miR-577 hsa-miR-6124 hsa-miR-4291 hsa-miR-744-3p hsa-miR-98-5p hsa-miR-488-3p hsa-miR-4735-5p hsa-miR-203a-3p hsa-miR-143-3p hsa-miR-5695 hsa-miR-4715-3p hsa-miR-4423-5p hsa-miR-450a-1-3p hsa-miR-214-3p hsa-miR-6742-5p hsa-miR-1305 hsa-miR-195-5p hsa-miR-497-5p hsa-miR-106b-5p hsa-miR-6722-3p hsa-miR-6851-5p hsa-miR-4716-3p hsa-miR-548c-3p
hsa-let-7c-5p hsa-miR-378h hsa-miR-3935 hsa-miR-1205 hsa-miR-767-5p hsa-miR-6128 hsa-miR-7151-3p hsa-miR-92a-3p hsa-miR-4436a hsa-miR-4723-5p hsa-miR-20a-5p hsa-miR-3690 hsa-miR-887-5p hsa-miR-4524b-5p hsa-miR-6859-5p hsa-miR-5002-3p hsa-miR-29a-3p hsa-miR-548e-5p hsa-let-7i-5p hsa-miR-6796-5p hsa-miR-146b-3p hsa-miR-519c-3p hsa-miR-503-5p hsa-miR-3619-5p hsa-miR-3686
hsa-miR-132-3p hsa-miR-192-5p hsa-miR-6513-5p hsa-miR-4472 hsa-miR-1299 hsa-miR-16-5p hsa-miR-106a-5p hsa-miR-103a-3p hsa-miR-6510-5p hsa-miR-6853-3p hsa-miR-411-5p hsa-miR-9-5p hsa-miR-29c-3p hsa-miR-3916
